GO term: lymphocyte activation involved in immune response
Species: Sus scrofa
Database: Gene Ontology annotations
Description: A change in morphology and behavior of a lymphocyte resulting from exposure to a specific antigen, mitogen, cytokine, chemokine, cellular ligand, or soluble factor, leading to the initiation or perpetuation of an immune response.
Identifier: GO:0002285
Parent terms: is a leukocyte activation involved in immune response; is a lymphocyte activation
Child terms with annotated genes: T cell activation involved in immune response (49); B cell activation involved in immune response (39); natural killer cell activation involved in immune response (21)
Aspect: biological process
Evidence codes: IEA electronic annotation

Genes annotated directly (1):
- NFKBIZ (NFKB inhibitor zeta): involved in, IEA

Further genes annotated to more specific terms (70):
- A0A4X1W6J7
- A0A5G2QHB7
- A0A8W4F7R3
- BATF (basic leucine zipper ATF-like transcription factor)
- CD19 (CD19 molecule)
- CD244 (CD244 molecule)
- CD74 (CD74 molecule)
- CDH17 (cadherin 17)
- CORO1A (coronin 1A)
- DLL1 (delta like canonical Notch ligand 1)
- DOCK10 (dedicator of cytokinesis 10)
- ENTPD7 (ectonucleoside triphosphate diphosphohydrolase 7)
- EOMES (eomesodermin)
- EXOSC3 (exosome component 3)
- EXOSC6 (exosome component 6)
- F2RL1 (F2R like trypsin receptor 1)
- GAPT (GRB2 binding adaptor protein, transmembrane)
- GATA3 (GATA binding protein 3)
- GPR183 (G protein-coupled receptor 183)
- HSPD1 (heat shock protein family D (Hsp60) member 1)
- ICAM1 (intercellular adhesion molecule 1)
- IFN-ALPHA-1 (interferon-alpha-1)
- IFN-ALPHA-10 (interferon-alpha-10)
- IFN-ALPHA-15 (interferon-alpha-15)
- IFN-ALPHA-8 (interferon-alpha-8)
- IFN-DELTA-2 (interferon-delta-2)
- IFN-DELTA-6 (interferon-delta-6)
- IFN-OMEGA-2 (interferon-omega-2)
- IFN-OMEGA-5 (interferon omega 7)
- IFN-OMEGA-7 (interferon omega 7)
- IFNB1 (interferon beta 1)
- IFNE (interferon epsilon)
- IL10 (interleukin 10)
- IL21 (interleukin 21)
- IL6 (interleukin 6)
- IL6R (interleukin 6 receptor)
- IRF4 (interferon regulatory factor 4)
- ITGAL (integrin subunit alpha L)
- KMT2A (lysine methyltransferase 2A)
- LFNG (LFNG O-fucosylpeptide 3-beta-N-acetylglucosaminyltransferase)
- LOC100155760 (interferon omega 1)
- LOC100156936 (interferon alpha-11)
- LOC100737904 (interferon alpha-1-like)
- LY9 (lymphocyte antigen 9)
- MDK (midkine)
- MEN1 (menin 1)
- MFNG (MFNG O-fucosylpeptide 3-beta-N-acetylglucosaminyltransferase)
- MTOR (mechanistic target of rapamycin kinase)
- P49879
- PCYT1A (phosphate cytidylyltransferase 1A, choline)
- PHF14 (PHD finger protein 14)
- PLXNA1 (plexin A1)
- POU2AF1 (POU class 2 homeobox associating factor 1)
- PTK2B (protein tyrosine kinase 2 beta)
- RNF8 (ring finger protein 8)
- SANBR (SANT and BTB domain regulator of CSR)
- SEMA4A (semaphorin 4A)
- SLAMF6 (SLAM family member 6)
- SPN (sialophorin)
- ST3GAL1 (ST3 beta-galactoside alpha-2,3-sialyltransferase 1)
- STAT3 (signal transducer and activator of transcription 3)
- STX11 (syntaxin 11)
- STXBP2 (syntaxin binding protein 2)
- TBX21 (T-box transcription factor 21)
- TMEM98 (transmembrane protein 98)
- TNFSF18 (TNF superfamily member 18)
- TREM2 (triggering receptor expressed on myeloid cells 2)
- TYROBP (transmembrane immune signaling adaptor TYROBP)
- VAMP7 (vesicle associated membrane protein 7)
- VAMP8 (vesicle associated membrane protein 8)
